Organism: Homo sapiens
Source: TISSUES (Jensen lab), knowledge channel; confidence from 1 to 5 (part 1 of 2)
Aspect: BrendaTissueOBO

Genes annotated directly: confidence 4, UniProtKB-RC (8277):
A1BG, A2M, A2ML1, A4GALT, A8K613_HUMAN, A8MZD0_HUMAN, AAAS, AACS, AADACL2, AADACL3, AAGAB, AAMDC, AAMP, AANAT, AARS1, AASDHPPT, AATF, ABCA12, ABCA5, ABCA8, ABCB5, ABCB7, ABCB8, ABCB9, ABCC10,
ABCC11, ABCC12, ABCC8, ABCE1, ABCF2, ABCF3, ABCG2, ABHD1, ABHD10, ABHD12, ABHD13, ABHD14B, ABHD15, ABHD17A, ABHD17B, ABHD17C, ABHD2, ABHD4, ABI1, ABI2, ABI3, ABI3BP, ABITRAM, ABL2, ABLIM1,
ABR, ABRAXAS1, ABRAXAS2, ABT1, ABTB2, ACAA1, ACACA, ACAD10, ACAD11, ACAD8, ACAD9, ACADSB, ACADVL, ACAP2, ACBD3, ACBD4, ACBD5, ACD, ACE, ACE2, ACER2, ACER3, ACIN1, ACKR2, ACKR3,
ACLY, ACO1, ACO2, ACOT13, ACOT2, ACOT4, ACOT7, ACOT9, ACOX1, ACOX3, ACOXL, ACP1, ACP2, ACP3, ACP4, ACP5, ACP6, ACR, ACRV1, ACSBG1, ACSBG2, ACSL1, ACSL3, ACSL4, ACSL6,
ACSS1, ACTA1, ACTA2, ACTB, ACTG1, ACTG2, ACTL6A, ACTL7A, ACTL7B, ACTL8, ACTL9, ACTN1, ACTN4, ACTR10, ACTR1A, ACTR1B, ACTR5, ACTR6, ACTR8, ACTRT1, ACTRT2, ACVR1, ACVR1B, ACVR2A, ACVRL1,
ACYP1, ACYP2, ADA, ADAD1, ADAD2, ADAM10, ADAM11, ADAM12, ADAM15, ADAM18, ADAM2, ADAM20, ADAM21, ADAM28, ADAM29, ADAM30, ADAM32, ADAM33, ADAM7, ADAM9, ADAMTS13, ADAMTS18, ADAMTS6, ADAMTS7, ADAMTSL1,
ADAMTSL4, ADAMTSL5, ADAR, ADARB1, ADAT1, ADCK1, ADCK5, ADCY10, ADCY4, ADCY5, ADCYAP1, ADCYAP1R1, ADD1, ADD2, ADD3, ADGB, ADGRA2, ADGRE1, ADGRE5, ADGRF2P, ADGRF4, ADGRF5, ADGRG1, ADGRG2, ADGRG6,
ADH1B, ADH7, ADHFE1, ADI1, ADIPOR2, ADK, ADNP, ADNP2, ADO, ADORA3, ADPGK, ADPRHL1, ADPRM, ADRA1A, ADRA1D, ADRA2A, ADRB1, ADRB2, ADRB3, ADSS1, AEBP2, AFAP1L1, AFAP1L2, AFF1, AFF2,
AFF3, AFF4, AFG2A, AFG2B, AGA, AGAP1, AGBL1, AGBL2, AGBL3, AGBL5, AGFG1, AGFG2, AGGF1, AGK, AGMAT, AGO1, AGPAT3, AGPAT5, AGR2, AGTPBP1, AGTR1, AGTR2, AGXT2, AHCTF1, AHCY,
AHCYL1, AHCYL2, AHDC1, AHI1, AHNAK, AHNAK2, AHR, AHSA1, AHSG, AIDA, AIF1, AIF1L, AIG1, AIMP2, AJUBA, AK2, AK3, AK4, AK7, AK8, AK9, AKAP1, AKAP11, AKAP12, AKAP13,
AKAP14, AKAP17A, AKAP19, AKAP3, AKAP4, AKAP8, AKAP8L, AKNAD1, AKR1A1, AKR1B1, AKR1B15, AKR1D1, AKR1E2, AKR7A2, AKR7A3, AKT1, AKT1S1, AKT2, AKT3, AKTIP, AL117481, ALAD, ALAS2, ALCAM, ALDH16A1,
ALDH18A1, ALDH1A2, ALDH1B1, ALDH1L2, ALDH3A1, ALDH3A2, ALDH3B2, ALDH4A1, ALDH5A1, ALDH7A1, ALDH9A1, ALDOA, ALDOC, ALG13, ALG2, ALG3, ALG5, ALG6, ALG9, ALKBH2, ALKBH4, ALKBH6, ALKBH7, ALKBH8, ALMS1,
ALPG, ALPK1, ALPP, ALS2CL, AMBRA1, AMD1, AMFR, AMHR2, AMOT, AMOTL1, AMOTL2, AMPD2, AMPD3, AMPH, AMPQ_HUMAN, ANAPC1, ANAPC11, ANAPC2, ANAPC4, ANAPC5, ANAPC7, ANGEL1, ANGPT2, ANGPT4, ANGPTL1,
ANGPTL2, ANGPTL4, ANHX, ANK3, ANKAR, ANKEF1, ANKFY1, ANKH, ANKIB1, ANKLE2, ANKMY1, ANKMY2, ANKRD12, ANKRD13A, ANKRD13B, ANKRD13D, ANKRD17, ANKRD20A1, ANKRD23, ANKRD26, ANKRD27, ANKRD28, ANKRD33, ANKRD34A, ANKRD37,
ANKRD46, ANKRD49, ANKRD6, ANKRD7, ANKRD9, ANKS6, ANLN, ANO1, ANO10, ANO4, ANO6, ANP32B, ANP32E, ANTKMT, ANTXR1, ANTXR2, ANXA1, ANXA2, ANXA3, ANXA4, ANXA5, ANXA6, ANXA8L1, AOC1, AOC3,
AOPEP, AP1AR, AP1G1, AP1M1, AP1M2, AP1S1, AP1S2, AP2A1, AP2A2, AP2B1, AP2M1, AP2S1, AP3B1, AP3M1, AP3M2, AP3S1, AP4E1, AP4S1, AP5S1, APBA2, APBB1, APCDD1L, APEX1, APH1B, APLF,
APLP1, APLP2, APMAP, APOA1, APOBEC3B, APOBEC3D, APOBEC3F, APOBEC3G, APOBEC4, APOBR, APOH, APOL1, APOL2, APOL3, APOL4, APOL5, APOL6, APOLD1, APPBP2, APRG1, APRT, APTX, AQP1, AQP5, AQP8,
AQR, AR, ARAF, ARB2A, AREL1, ARF1, ARF3, ARF4, ARF5, ARF6, ARFGAP1, ARFGAP2, ARFGAP3, ARFGEF1, ARFIP1, ARFIP2, ARFRP1, ARG2, ARGLU1, ARHGAP11A, ARHGAP11B, ARHGAP12, ARHGAP17, ARHGAP19, ARHGAP20,
ARHGAP21, ARHGAP22, ARHGAP26, ARHGAP27, ARHGAP30, ARHGAP33, ARHGAP36, ARHGAP42, ARHGAP44, ARHGAP45, ARHGAP5, ARHGAP8, ARHGDIA, ARHGEF1, ARHGEF10, ARHGEF12, ARHGEF15, ARHGEF26, ARHGEF3, ARHGEF39, ARHGEF40, ARHGEF5, ARHGEF6, ARHGEF7, ARHGEF9,
ARID2, ARID3A, ARID3B, ARID4B, ARID5B, ARIH2OS, ARL1, ARL13A, ARL15, ARL17A, ARL17B, ARL2, ARL2BP, ARL4A, ARL4C, ARL4D, ARL5A, ARL6, ARL6IP1, ARL6IP4, ARL8A, ARL8B, ARMC1, ARMC10, ARMC12,
ARMC3, ARMC6, ARMC9, ARMCX1, ARMCX2, ARMCX3, ARMCX4, ARMCX6, ARMH4, ARNT, ARPC1A, ARPC1B, ARPC4, ARPC4-TTLL3, ARPC5L, ARPP19, ARPP21, ARRB1, ARRB2, ARRDC3, ARRDC4, ARSA, ARSB, ARSD, ARSK,
ART3, ART5, ARV1, ASAH1, ASAP2, ASAP3, ASB1, ASB13, ASB14, ASB17, ASB2, ASB5, ASB7, ASB8, ASB9, ASCC1, ASCC3, ASF1A, ASF1B, ASIC1, ASIC3, ASL, ASMTL, ASNS, ASNSD1,
ASPG, ASPSCR1, ASRGL1, ASTE1, ASTN2, ASXL1, ASXL2, ASXL3, ASZ1, ATAD1, ATAD2, ATAD3B, ATAD5, ATE1, ATF2, ATF4, ATF5, ATF7IP2, ATG10, ATG101, ATG12, ATG13, ATG16L1, ATG2A, ATG4A,
ATG4B, ATG4C, ATG4D, ATG5, ATG7, ATG9A, ATIC, ATL1, ATL2, ATL3, ATMIN, ATOH8, ATOSB, ATOX1, ATP10A, ATP11B, ATP11C, ATP13A3, ATP1A1, ATP1A2, ATP1A4, ATP1B1, ATP1B3, ATP2A3, ATP2C1,
ATP2C2, ATP4A, ATP5F1A, ATP5F1B, ATP5F1C, ATP5IF1, ATP5MK, ATP5PD, ATP5PO, ATP6AP1, ATP6AP2, ATP6V0A1, ATP6V0A2, ATP6V0E1, ATP6V0E2, ATP6V1D, ATP6V1E2, ATP6V1H, ATP8A2, ATP8B1, ATP8B2, ATP8B3, ATP9B, ATPAF1, ATPAF2,
ATPSCKMT, ATRAID, ATRIP, ATXN10, ATXN2L, ATXN3, ATXN7, AUH, AUNIP, AURKA, AURKAIP1, AURKC, AUTS2, AVEN, AVIL, AVPI1, AZGP1, AZIN2, B2R5R8_HUMAN, B2RA73_HUMAN, B3GALNT2, B3GALT1, B3GAT3, B3GLCT, B3GNT2,
B3GNT3, B4DF76_HUMAN, B4DIM8_HUMAN, B4DLE8_HUMAN, B4E0Y9_HUMAN, B4GALNT2, B4GALNT3, B4GALT1, B4GALT2, B4GALT3, B4GALT7, B5MC82_HUMAN, BABAM1, BACC1, BACE2, BACH1, BAG1, BAG2, BAG3, BAGE5, BAHD1, BAIAP2, BAIAP2L1, BANF1, BANF2,
BAP1, BARHL1, BARX1, BATF2, BAZ1A, BAZ2A, BAZ2B, BBC3, BBIP1, BBOF1, BBS2, BBS4, BBS5, BBS9, BBX, BCAM, BCAP29, BCAR1, BCAR3, BCAS3, BCAT1, BCAT2, BCDIN3D, BCKDHB, BCKDK,
BCL2, BCL2A1, BCL2L10, BCL2L12, BCL2L13, BCL6B, BCL9L, BCLAF1, BCO2, BCOR, BDH1, BDH2, BDKRB2, BDP1, BECN1, BET1, BEX2, BEX3, BFSP1, BICDL1, BIN2, BIRC2, BIRC5, BIRC8, BLOC1S3,
BLOC1S4, BLOC1S6, BLTP1, BLTP2, BLVRA, BLZF1, BMAL2, BMERB1, BMF, BMP1, BMP2K, BMP4, BMP7, BMP8B, BMPER, BMPR1A, BMPR1B, BMX, BNIP3L, BNIPL, BOD1, BOD1L1, BOD1L2, BOLL, BPIFA3,
BPIFB1, BPIFB2, BPNT2, BRAF, BRAP, BRAT1, BRCA1, BRCC3, BRD4, BRD8, BRD9, BRDT, BRF1, BRF2, BRI3, BRIX1, BRME1, BRMS1, BRMS1L, BRS3, BRSK1, BRWD1, BSPH1, BSPRY, BTBD1,
BTBD2, BTBD6, BTBD7, BTBD9, BTC, BTG3, BTG4, BTN1A1, BTN2A1, BTN3A2, BTN3A3, BTRC, BUB1, BUB1B, BUB3, BYSL, BZW2, C10orf90, C11orf52, C11orf68, C14orf119, C14orf180, C14orf93, C16orf46, C16orf78,
C18orf32, C18orf54, C19orf12, C19orf18, C19orf33, C1D, C1GALT1C1, C1orf115, C1orf159, C1orf198, C1orf56, C1QBP, C1QL1, C1QL4, C1QTNF5, C1QTNF6, C1QTNF7, C1QTNF9, C1QTNF9B, C20orf141, C2CD2, C2CD3, C2orf15, C2orf42, C2orf66,
C2orf69, C3orf38, C4orf46, C5AR2, C5orf46, C6, C6orf120, C6orf62, C6orf89, C8orf44, C9orf57, C9orf72, C9orf78, CA11, CA2, CA4, CA5A, CAAP1, CAB39, CAB39L, CABIN1, CABLES1, CABS1, CABYR, CACHD1,
CACNA1H, CACNB3, CACTIN, CACUL1, CACYBP, CADPS2, CALCA, CALCOCO1, CALCOCO2, CALCR, CALCRL, CALHM3, CALHM4, CALHM5, CALHM6, CALM1, CALM2, CALM3, CALML4, CALR, CALR3, CAMK2B, CAMKK2, CAMP_HUMAN, CAMSAP1,
CAMSAP2, CAMSAP3, CAMTA2, CAND1, CAND2, CANT1, CANX, CAP2, CAPG, CAPN1, CAPN10, CAPN11, CAPN15, CAPN2, CAPN3, CAPN6, CAPNS1, CAPRIN2, CAPS2, CAPSL, CAPZA1, CAPZA3, CAPZB, CARD14, CARD19,
CARF, CARHSP1, CARS1, CARS2, CASC3, CASKIN2, CASP1, CASP4, CASP5, CASS4, CAST, CASZ1, CAT, CATSPER1, CATSPER2, CATSPERB, CATSPERD, CATSPERE, CATSPERG, CAVIN1, CBFA2T2, CBLB, CBLL1, CBLL2, CBR1,
CBR3, CBR4, CBX1, CBX2, CBX3, CBX5, CBX6, CBY2, CC2D1A, CC2D1B, CC2D2A, CCAR1, CCAR2, CCDC107, CCDC110, CCDC116, CCDC120, CCDC126, CCDC13, CCDC136, CCDC14, CCDC146, CCDC180, CCDC181, CCDC184,
CCDC22, CCDC25, CCDC38, CCDC39, CCDC40, CCDC47, CCDC51, CCDC59, CCDC6, CCDC62, CCDC70, CCDC8, CCDC80, CCDC81, CCDC86, CCDC87, CCDC88A, CCDC9, CCDC90B, CCDC91, CCDC92, CCDC93, CCDC97, CCDC9B, CCIN,
CCKBR, CCL11, CCL13, CCN1, CCN2, CCN3, CCN4, CCN5, CCNA1, CCNB1, CCNB1IP1, CCNB2, CCNB3, CCND1, CCND2, CCND3, CCNDBP1, CCNE1, CCNG1, CCNI, CCNK, CCNL1, CCNL2, CCNY, CCNYL1,
CCP110, CCPG1, CCR7, CCRL2, CCSAP, CCSER2, CCT2, CCT5, CCT6B, CCZ1, CCZ1B, CD109, CD151, CD200R1, CD209, CD274, CD2AP, CD2BP2, CD300LG, CD320, CD33, CD34, CD36, CD40, CD44,
CD46, CD47, CD52, CD55, CD63, CD69, CD84, CD86, CD9, CD99, CDADC1, CDAN1, CDC123, CDC14A, CDC14B, CDC20, CDC23, CDC25B, CDC25C, CDC27, CDC34, CDC37, CDC42, CDC42BPA, CDC42EP1,
CDC42EP3, CDC42EP4, CDC50A, CDC50CP, CDC5L, CDC7, CDCA2, CDCA3, CDCA5, CDCA7, CDCP1, CDH1, CDH12, CDH13, CDH2, CDH24, CDH3, CDH5, CDHR1, CDIP1, CDIPT, CDK10, CDK11B, CDK12, CDK13,
CDK14, CDK15, CDK16, CDK17, CDK19, CDK2, CDK20, CDK2AP1, CDK5, CDK5R1, CDK5RAP2, CDK5RAP3, CDK7, CDK8, CDK9, CDKAL1, CDKL3, CDKN1B, CDKN1C, CDKN2AIP, CDKN2C, CDNF, CDON, CDR2, CDS1,
CDY1, CDY1B, CDY2A, CDY2B, CDYL, CEACAM19, CEACAM21, CEBPA, CEBPB, CEBPD, CEBPG, CEBPZ, CEL, CELA2A, CELA3A, CELF1, CEND1, CENPA, CENPB, CENPC, CENPI, CENPM, CENPN, CENPO, CENPP,
CENPQ, CENPT, CENPU, CEP104, CEP112, CEP120, CEP128, CEP135, CEP152, CEP164, CEP170, CEP19, CEP192, CEP20, CEP250, CEP290, CEP295, CEP43, CEP44, CEP57, CEP63, CEP70, CEP72, CEP76, CEP85,
CEP85L, CEP95, CEP97, CERCAM, CERS3, CERT1, CES1, CES2, CES4A, CETN1, CETN2, CETN3, CFAP184, CFAP221, CFAP263, CFAP298, CFAP410, CFAP43, CFAP45, CFAP46, CFAP52, CFAP53, CFAP54, CFAP58, CFAP65,
CFAP70, CFAP74, CFAP91, CFD, CFDP1, CFH, CFL1, CFL2, CFLAR, CGA, CGAS, CGB3, CGB5, CGB7, CGB8, CGGBP1, CGNL1, CGREF1, CH25H, CHAC2, CHAD, CHAF1A, CHAF1B, CHAMP1, CHAT,
CHCHD1, CHCHD3, CHCHD4, CHCHD7, CHD1L, CHD5, CHD7, CHD8, CHDH, CHEK1, CHEK2, CHFR, CHIC1, CHID1, CHKA, CHMP1A, CHMP1B, CHMP2B, CHMP3, CHMP4A, CHMP4B, CHMP6, CHMP7, CHORDC1, CHP1,
CHPF, CHPT1, CHRAC1, CHRDL1, CHST1, CHST14, CHST2, CHST3, CHST9, CHSY3, CHTF18, CHTF8, CHTOP, CHURC1-FNTB, CIAO2B, CIAPIN1, CIB1, CIB4, CILP, CIMAP1A, CIMAP3, CIMIP2A, CIP2A, CIPC, CIRBP,
CIRSR, CISD2, CISH, CIZ1, CKAP2, CKAP2L, CKAP4, CKAP5, CKS1B, CLASP1, CLASP2, CLC, CLCN2, CLCN3, CLCN7, CLCNKB, CLDN12, CLDN14, CLDN5, CLDN6, CLDN7, CLDND2, CLEC10A, CLEC12B, CLEC1A,
CLEC1B, CLEC2D, CLEC3A, CLEC3B, CLEC4M, CLGN, CLIC4, CLIC5, CLINT1, CLIP3, CLK2, CLK3, CLMN, CLN3, CLN5, CLN8, CLOCK, CLP1, CLPB, CLPP, CLPSL1, CLPTM1, CLPTM1L, CLPX, CLSTN2,
CLTC, CLTCL1, CLU, CLUH, CMA1, CMAS, CMBL, CMC2, CMKLR1, CMKLR2, CMPK2, CMTM1, CMTM2, CMTM3, CMTM6, CMTM7, CMTR1, CMTR2, CMYA5, CNBD2, CNBP, CNDP2, CNEP1R1, CNIH4, CNKSR1,
CNKSR2, CNN1, CNN2, CNN3, CNNM1, CNNM2, CNNM3, CNNM4, CNOT1, CNOT10, CNOT11, CNOT12, CNOT2, CNOT4, CNOT6L, CNOT7, CNOT8, CNOT9, CNPPD1, CNPY3, CNPY4, CNST, CNTD1, CNTN2, CNTN3,
CNTN4, CNTRL, CNTROB, COA1, COA3, COA6, COA7, COA8, COASY, COBL, COBLL1, COG2, COG3, COG4, COG5, COG7, COL13A1, COL14A1, COL15A1, COL16A1, COL17A1, COL18A1, COL1A2, COL23A1, COL28A1,
COL3A1, COL4A1, COL4A2, COL4A5, COL5A1, COL5A2, COL5A3, COL6A1, COL6A2, COL6A3, COL6A5, COL7A1, COL9A1, COL9A2, COLEC10, COLEC11, COLEC12, COLGALT1, COMMD1, COMMD10, COMMD4, COMMD5, COMMD8, COMP, COMT,
COP1, COPA, COPB1, COPB2, COPE, COPG1, COPS4, COPS6, COPS7A, COPS7B, COPZ1, COQ10A, COQ10B, COQ7, COQ8A, COQ8B, COQ9, CORO1B, CORO2A, CORO6, COTL1, COX15, COX17, COX20, COX4I1,
COX4I2, COX6A1, COX6B2, COX7A1, COX7A2L, COX7B, COX7C, COXFA4L3, CPAMD8, CPD, CPEB1, CPEB3, CPLANE1, CPM, CPNE2, CPNE4, CPO, CPOX, CPPED1, CPQ, CPS1, CPSF2, CPSF3, CPSF7, CPT2,
CPVL, CPXCR1, CPXM2, CRABP2, CRACR2B, CRAMP1, CRAT, CRB3, CRCP, CREB1, CREB3L2, CREB3L4, CREB5, CREBRF, CREBZF, CREG1, CREM, CRH, CRIP1, CRISP2, CRISP3, CRISPLD1, CRISPLD2, CRK, CRNKL1,
CRTAP, CRY1, CRY2, CRYBA2, CRYBG1, CRYBG3, CRYGB, CRYGD, CRYM, CRYZ, CRYZL1, CS, CSDE1, CSE1L, CSF1, CSF1R, CSF2RA, CSF3R, CSGALNACT1, CSH1, CSH2, CSHL1, CSK, CSMD3, CSN1S1,
CSN2, CSN3, CSNK1A1, CSNK1A1L, CSNK1D, CSNK1E, CSNK1G2, CSNK1G3, CSNK2A1, CSNK2A2, CSPP1, CSRP1, CSRP2, CSRP3, CST3, CST6, CST8, CST9L, CSTB, CSTF1, CSTF2, CSTF2T, CSTF3, CSTL1, CT83,
CTAG2, CTAGE1, CTAGE4, CTAGE8, CTBP2, CTBS, CTCF, CTCFL, CTDP1, CTDSP1, CTNNA1, CTNNA2, CTNNB1, CTNNBL1, CTNND1, CTNS, CTPS1, CTPS2, CTR9, CTRB2, CTSA, CTSB, CTSF, CTSL, CTSS,
CTSZ, CTTN, CTTNBP2, CUL1, CUL2, CUL3, CUL4B, CUL5, CUL7, CUL9, CUX1, CWC22, CWC27, CWF19L1, CWF19L2, CXADR, CXCL1, CXCL10, CXCL12, CXCL16, CXCL9, CXCR1, CXCR2, CXCR3, CXorf66,
CXXC1, CXXC5, CYB561, CYB561A3, CYB5A, CYB5B, CYB5D1, CYB5R1, CYB5R2, CYB5R3, CYB5R4, CYBRD1, CYFIP1, CYLC1, CYLC2, CYLD, CYP11A1, CYP19A1, CYP1A1, CYP27C1, CYP2A6, CYP2C8, CYP2C9, CYP2U1, CYP39A1,
CYP4B1, CYP4F12, CYP4F22, CYP4V2, CYP4Z1, CYP7A1, CYREN, CYRIA, CYRIB, CYS1, CYSLTR1, CYSLTR2, CYTH1, CYTH2, CYTH3, CYTIP, CYYR1, D2HGDH, DAAM1, DAB2, DACH1, DACT1, DACT2, DAG1, DAGLB,
DALRD3, DAOA, DAP, DAP3, DAPK1, DARS2, DAW1, DAZ1, DAZ2, DAZ3, DAZ4, DAZAP1, DAZAP2, DAZL, DBF4, DBN1, DBNDD2, DBNL, DBP, DCAF1, DCAF10, DCAF11, DCAF12, DCAF13, DCAF15,
DCAF16, DCAF4, DCAF6, DCAF7, DCBLD2, DCD, DCDC1, DCK, DCLRE1A, DCLRE1B, DCP1B, DCP2, DCPS, DCST1, DCST2, DCT, DCTD, DCTN2, DCTN4, DCTN5, DCTPP1, DCUN1D3, DCUN1D4, DCXR, DDAH1,
DDB1, DDB2, DDC, DDHD1, DDHD2, DDI1, DDI2, DDIAS, DDIT4, DDO, DDR2, DDRGK1, DDX1, DDX10, DDX11, DDX18, DDX19A, DDX19B, DDX20, DDX21, DDX24, DDX25, DDX28, DDX31, DDX3X,
DDX3Y, DDX4, DDX41, DDX42, DDX43, DDX49, DDX52, DDX53, DDX54, DDX55, DDX56, DDX60, DEAF1, DECR2, DEDD, DEFB1, DEFB105A, DEFB105B, DEFB106A, DEFB106B, DEFB107A, DEFB107B, DEFB108B, DEFB118, DEFB119,
DEFB121, DEFB123, DEFB124, DEFB125, DEFB126, DEFB127, DEFB128, DEFB129, DEFB132, DEFB4A, DEFB4B, DEGS1, DEK, DELE1, DENND1A, DENND1B, DENND2B, DENND2C, DENND2D, DENND3, DENND4A, DENND5A, DENND5B, DENND6A, DENND6B,
DENR, DEPDC1, DEPDC1B, DEPDC5, DEPDC7, DEPP1, DEPTOR, DERL3, DET1, DEUP1, DFFA, DGAT2, DGCR2, DGCR8, DGKA, DGKD, DGKE, DGKH, DGKQ, DGLUCY, DHCR24, DHCR7, DHDDS, DHDH, DHODH,
DHPS, DHRS1, DHRS11, DHRS12, DHRS3, DHRS4, DHRSX, DHTKD1, DHX15, DHX29, DHX30, DHX32, DHX33, DHX36, DHX38, DHX40, DHX57, DHX9, DIABLO, DIAPH3, DIDO1, DIMT1, DIO2, DIO3, DIP2A,
DIP2C, DIPK1C, DIPK2A, DIPK2B, DIRAS2, DIS3, DIS3L2, DISP1, DIXDC1, DKC1, DKFZP666M039.1-201, DKFZP686D09174.1-001, DKK2, DKKL1, DLAT, DLD, DLEC1, DLG4, DLGAP1, DLGAP2, DLK1, DLL4, DLX3, DLX4, DLX5,
DMAC1, DMAC2, DMAC2L, DMAP1, DMC1, DMD, DMKN, DMPK, DMRT1, DMRT2, DMRT3, DMRTA1, DMRTA2, DMRTB1, DMRTC1, DMRTC2, DMTF1, DNAAF1, DNAAF11, DNAAF19, DNAAF3, DNAAF6, DNAH1, DNAH10, DNAH11,
DNAH17, DNAH2, DNAH3, DNAH5, DNAH7, DNAH8, DNAI1, DNAI2, DNAI4, DNAJA1, DNAJA2, DNAJA3, DNAJA4, DNAJB1, DNAJB11, DNAJB12, DNAJB13, DNAJB14, DNAJB6, DNAJB8, DNAJC10, DNAJC11, DNAJC13, DNAJC15, DNAJC16,
DNAJC2, DNAJC21, DNAJC24, DNAJC25, DNAJC27, DNAJC4, DNAJC5B, DNAJC5G, DNAJC8, DNAL4, DNALI1, DNASE1, DNASE1L1, DNHD1, DNLZ, DNM2, DNMBP, DNMT3A, DNMT3B, DNMT3L, DNPEP, DNPH1, DNTT, DNTTIP2, DOC2A,
DOCK1, DOCK11, DOCK5, DOCK7, DOCK8, DOCK9, DOK7, DONSON, DOP1B, DPCD, DPEP2, DPEP3, DPF2, DPH6, DPH7, DPM1, DPP3, DPP4, DPP8, DPP9, DPPA3, DPPA4, DPT, DPY19L1, DPY19L2,
DPY19L3, DPY19L4, DPYD, DPYSL2, DQX1, DR1, DRAM1, DRC1, DRC11, DRC3, DRC4, DRC7, DRC8, DRC9, DRD5, DRG1, DROSHA, DSC1, DSC2, DSC3, DSCC1, DSE, DSEL, DSG1, DSG4,
DSN1, DSP, DST, DSTN, DSTYK, DTL, DTNBP1, DUOXA1, DUS3L, DUS4L, DUSP1, DUSP10, DUSP12, DUSP15, DUSP18, DUSP19, DUSP28, DUSP3, DUSP4, DUSP5, DUSP6, DUSP7, DUSP9, DVL3, DYM,
DYNC1H1, DYNC1I2, DYNC1LI2, DYNC2H1, DYNC2LI1, DYNLRB1, DYNLRB2, DYNLT1, DYNLT3, DYNLT4, DYRK1B, DYRK2, DYRK4, DYSF, DZANK1, DZIP1, DZIP1L, DZIP3, E2F5, E2F7, E2F8, E4F1, E7EVK2_HUMAN, E9PME8_HUMAN, EAF1,
EAPP, EARS2, EBAG9, EBF1, EBP, EBPL, ECD, ECE1, ECE2, ECHDC1, ECHDC2, ECHDC3, ECHS1, ECI1, ECI2, ECM1, ECM2, ECSCR, ECT2, EDARADD, EDC3, EDC4, EDDM3A, EDDM3B, EDEM1,
EDEM2, EDEM3, EDN1, EDN3, EDNRA, EDNRB, EDRF1, EEF1AKMT1, EEF1AKMT3, EEF1B2, EEF1E1, EEF1G, EEF2, EEPD1, EFCAB10, EFCAB12, EFCAB13, EFCAB14, EFCAB3, EFCAB5, EFCAB6, EFCC1, EFEMP2, EFHB, EFHC2,
EFHD1, EFHD2, EFL1, EFNB1, EFNB3, EFR3A, EGFL6, EGFL7, EGFLAM, EGFR, EGLN2, EGLN3, EGR1, EGR2, EGR3, EHBP1, EHD2, EHD4, EHHADH, EHMT1, EID3, EIF1AX, EIF2AK1, EIF2AK2, EIF2AK3,
EIF2AK4, EIF2B3, EIF2B4, EIF2S1, EIF2S2, EIF2S3B, EIF3A, EIF3B, EIF3C, EIF3D, EIF3G, EIF3J, EIF3K, EIF3L, EIF3M, EIF4A3, EIF4B, EIF4E, EIF4E2, EIF4EBP1, EIF4EBP2, EIF4ENIF1, EIF4G1, EIF4G3, EIF5,
EIF5A, EIF5AL1, EIF5B, EIF6, ELAPOR1, ELAVL1, ELAVL2, ELK1, ELK3, ELL2, ELMO1, ELMO2, ELMOD2, ELOA, ELOA2, ELOB, ELOVL2, ELOVL5, ELOVL6, ELOVL7, ELP2, ELP3, ELP4, ELP5, ELSPBP1,
EMB, EMC1, EMC10, EMC4, EMC6, EMC8, EMCN, EMD, EME1, EMILIN1, EMILIN3, EML1, EML2, EML3, EML4, EML5, EML6, EMSY, ENAH, ENDOG, ENDOU, ENDOV, ENG, ENGASE, ENKD1,
ENKUR, ENO1, ENO2, ENOPH1, ENOSF1, ENOX1, ENPEP, ENPP1, ENPP2, ENPP3, ENPP6, ENSA, ENTPD1, ENTPD6, ENY2, EOGT, EP400, EPB41L5, EPC1, EPC2, EPCAM, EPDR1, EPG5, EPHA1, EPHA10,
EPHA6, EPHB3, EPHB4, EPHX1, EPHX2, EPM2AIP1, EPN1, EPN2, EPN3, EPOR, EPPIN, EPPIN-WFDC6, EPPK1, EPRS1, EPS8, EPS8L2, EPX, EPYC, EQTN, ERAL1, ERAP1, ERBB3, ERBIN, ERCC1, ERCC2,
ERCC3, ERCC6L, ERCC6L2, ERCC8, ERFE, ERG, ERGIC1, ERGIC2, ERGIC3, ERI1, ERI2, ERLEC1, ERLIN2, ERLN, ERMAP, ERMARD, ERMP1, ERN1, ERO1B, ERP29, ERP44, ERRFI1, ERVFRD-1, ERVW-1, ESAM,
ESCO1, ESCO2, ESF1, ESM1, ESPN, ESR1, ESR2, ESRP1, ESRP2, ESRRA, ESRRB, ESRRG, ESX1, ESYT1, ESYT3, ETAA1, ETF1, ETFBKMT, ETFDH, ETNK2, ETS1, ETS2, ETV2, ETV3, ETV5,
ETV6, EVA1A, EVA1B, EVI5L, EVL, EWSR1, EXD1, EXD2, EXO1, EXO5, EXOC1, EXOC2, EXOC3, EXOC3L2, EXOC4, EXOC7, EXOSC10, EXOSC2, EXOSC3, EXOSC8, EXPH5, EXT1, EXT2, EXTL3, EYA4,
EZH1, EZH2, EZR, F10, F11R, F2, F2RL1, F3, F5, F8WBD0_HUMAN, F8WCA3_HUMAN, FAABTP, FAAP24, FABP3, FABP5, FABP7, FADD, FADS2, FAF1, FAH, FAHD2B, FAIM, FAM107A, FAM107B, FAM111A,
FAM114A2, FAM120A, FAM120B, FAM131A, FAM133B, FAM13B, FAM161A, FAM162A, FAM163A, FAM169A, FAM170A, FAM171B, FAM174B, FAM174C, FAM184A, FAM185A, FAM186B, FAM187B, FAM193B, FAM194C, FAM209A, FAM209B, FAM20A, FAM220A, FAM234A,
FAM241B, FAM24B, FAM32A, FAM3B, FAM50A, FAM50B, FAM53A, FAM76A, FAM76B, FAM81B, FAM89B, FAM8A1, FAM9B, FAM9C, FANCA, FANCB, FANCE, FANCG, FANCM, FANK1, FAP, FAR1, FAR2, FARP1, FARP2,
FARSA, FARSB, FASTK, FASTKD1, FASTKD2, FASTKD3, FASTKD4, FAT2, FATE1, FAU, FAXC, FAXDC2, FBF1, FBH1, FBL, FBLIM1, FBLN2, FBLN5, FBLN7, FBN1, FBN2, FBXL19, FBXL22, FBXL3, FBXL5,
FBXL7, FBXO11, FBXO15, FBXO17, FBXO21, FBXO24, FBXO25, FBXO27, FBXO3, FBXO30, FBXO31, FBXO33, FBXO34, FBXO38, FBXO4, FBXO5, FBXO7, FBXO8, FBXO9, FBXW2, FBXW5, FBXW7, FCER1A, FCGR2A, FCGR2B,
FCGR3A, FCGR3B, FCGRT, FCHO2, FCN1, FCN3, FCRLB, FCSK, FDFT1, FDX1, FDXR, FECH, FEM1A, FEM1B, FEM1C, FER, FERMT2, FERRY3, FEZ2, FEZF1, FFAR3, FGB, FGD4, FGD5, FGD6,
FGF18, FGF2, FGF22, FGF3, FGF5, FGF8, FGF9, FGFBP1, FGFR1, FGFR1OP2, FGFR2, FGFR4, FGGY, FH, FHL1, FHL2, FHL5, FHOD1, FHOD3, FIBIN, FIBP, FICD, FIGNL1, FIMP1, FIP1L1,
FITM2, FKBP10, FKBP15, FKBP1A, FKBP2, FKBP3, FKBP4, FKBP5, FKBPL, FLACC1, FLAD1, FLG, FLI1, FLNB, FLT1, FLT3, FLT4, FLVCR2, FLYWCH1, FLYWCH2, FMNL3, FMO5, FMOD, FMR1, FMR1NB,
FN1, FN3KRP, FNBP1, FNBP4, FNDC1, FNDC11, FNDC3A, FNDC3B, FNDC4, FNDC7, FNDC8, FNIP2, FNTA, FNTB, FOLH1, FOLR1, FOLR2, FOXA1, FOXA3, FOXB1, FOXD4, FOXD4L1, FOXI2, FOXJ1, FOXM1,
FOXN2, FOXO1, FOXO3, FOXP1, FOXR2, FOXRED1, FOXRED2, FPGS, FPGT, FPR3, FRAS1, FRAT1, FRAT2, FREM1, FRK, FRMD1, FRMD3, FRMD4B, FRMD6, FRMD8, FRMPD1, FRS2, FRS3, FRYL, FRZB,
FSAF1, FSBP, FSCB, FSCN1, FSCN3, FSD1, FSHR, FSTL1, FSTL3, FTHL17, FTL, FTO, FTSJ3, FUBP3, FUCA1, FUCA2, FUNDC2, FUT4, FUT7, FXR1, FXYD1, FXYD3, FXYD6, FXYD7, FYCO1,
FYN, FYTTD1, FZD2, FZD6, G2E3, G3BP1, G3BP2, GAA, GAB1, GABARAPL1, GABARAPL2, GABPB1, GABPB2, GABRB3, GAD1, GADD45A, GADD45B, GADL1, GAGE2D, GAK, GAL, GAL3ST4, GALC, GALE, GALK2,
GALM, GALNS, GALNT10, GALNT11, GALNT14, GALNT18, GALNT6, GALNT7, GALNTL5, GALR3, GAN, GANAB, GANC, GAPDH, GAPDHS, GAPT, GAPVD1, GAR1, GAREM1, GARIN2, GARIN3, GARIN4, GARNL3, GART, GAS1,
GAS2L3, GAS6, GASK1A, GASK1B, GATA2, GATA3, GATAD1, GATAD2A, GBA1, GBE1, GBP1, GBP2, GBP3, GBP4, GCC1, GCC2, GCGR, GCK, GCLC, GCM1, GCNA, GCNT1, GCNT2, GCNT7, GCSH,
GDAP1, GDAP2, GDF15, GDF5, GDF5-AS1, GDF6, GDF7, GDI2, GDPD3, GDPD5, GEM, GEMIN4, GEMIN5, GEMIN6, GEMIN7, GET1, GET3, GET4, GFER, GFI1, GFM1, GFUS, GGA1, GGA2, GGA3,
GGN, GGPS1, GGT1, GGT5, GGT6, GGTLC2, GH1, GH2, GHDC, GHR, GHRL, GIGYF1, GIGYF2, GIMAP2, GIMAP4, GIMAP5, GIMAP6, GIMAP7, GINM1, GINS4, GIPC2, GJA4, GJA5, GJA9, GJB1,
GJB3, GJB7, GJC1, GK, GK2, GKAP1, GLA, GLB1, GLCCI1, GLE1, GLG1, GLIPR1L1, GLIPR1L2, GLIPR2, GLIS1, GLIS3, GLMN, GLMP, GLO1, GLP1R, GLRX2, GLRX5, GLS, GLT8D1, GLT8D2,
GLTP, GLUD1, GLUD2, GLUL, GLYR1, GM2A, GMCL1, GMEB2, GML, GMPPB, GMPR, GMPR2, GMPS, GNA11, GNA12, GNA13, GNA15, GNAI2, GNAL, GNAO1, GNAQ, GNB1, GNB2, GNB4, GNB5,
GNG11, GNG12, GNG5, GNG7, GNGT1, GNLY, GNMT, GNPDA1, GNPDA2, GNPTG, GNRHR, GNRHR2, GNS, GOLGA1, GOLGA2, GOLGA3, GOLGA4, GOLGA5, GOLGA6A, GOLGA7, GOLGA8F, GOLGA8G, GOLPH3, GOLPH3L, GOLT1B,
GORAB, GORASP1, GORASP2, GOSR1, GOT1, GOT1L1, GP1BA, GP1BB, GPAA1, GPAT2, GPAT3, GPAT4, GPATCH11, GPATCH2, GPATCH4, GPATCH8, GPBAR1, GPBP1, GPBP1L1, GPC5, GPCPD1, GPD1L, GPD2, GPER1, GPHN,
GPI, GPN1, GPN2, GPN3, GPR135, GPR137, GPR157, GPR160, GPR176, GPR18, GPR183, GPR20, GPR31, GPR34, GPR82, GPR87, GPRASP2, GPRC5B, GPRC5C, GPRC5D, GPRIN1, GPS1, GPS2, GPX1, GPX2,
GPX3, GPX4, GPX5, GRAMD1C, GRAMD2B, GRB10, GRB14, GRB2, GRB7, GREB1L, GRHL1, GRHL2, GRHL3, GRHPR, GRID1, GRIK3, GRINA, GRIPAP1, GRK2, GRK4, GRK5, GRK6, GRM1, GRN, GRPEL1,
GRPEL2, GRPR, GRSF1, GRTP1, GSC, GSDMC, GSDMD, GSDME, GSG1, GSK3A, GSK3B, GSKIP, GSN, GSR, GSTA3, GSTA4, GSTCD, GSTK1, GSTM1, GSTM2, GSTM3, GSTM4, GSTO1, GSTO2, GSTZ1,
GTF2A1L, GTF2B, GTF2F2, GTF2H2C, GTF2H3, GTF2I, GTF2IRD2, GTF3C1, GTF3C3, GTF3C4, GTF3C5, GTPBP10, GTPBP2, GTPBP4, GTSE1, GTSF1, GUCA1A, GUCA2A, GUCA2B, GUCY1A1, GUCY2C, GUK1, GULP1, GUSB, GXYLT1,
GYG1, GYS1, H0YGG7_HUMAN, H0YNI0_HUMAN, H1-0, H1-1, H1-2, H1-7, H2AC1, H2AC12, H2AC25, H2AX, H2AZ1, H2BC1, H2BC10, H2BC12, H2BC13, H2BC4, H2BC5, H2BC6, H2BC7, H2BC8, H2BW1, H3-3A, H3-3B,
H3-4, H3-5, H3BM72_HUMAN, H3BML4_HUMAN, H3BMM0_HUMAN, H3BN98_HUMAN, H3BPM9_HUMAN, H3BT92_HUMAN, H3C1, H3C10, H3C11, H3C12, H3C2, H3C3, H3C4, H3C6, H3C7, H3C8, H4C1, H4C11, H4C12, H4C13, H4C14, H4C15, H4C16,
H4C2, H4C3, H4C4, H4C5, H4C6, H4C8, H4C9, H6PD, H7BYR5_HUMAN, HAAO, HACD2, HACE1, HACL1, HACL2, HADHA, HAGH, HAPLN1, HARBI1, HARS1, HAS3, HASPIN, HAT1, HAUS1, HAUS6, HAUS7,
HAUS8, HBG1, HBG2, HBP1, HBS1L, HCCS, HCFC1, HCFC1R1, HCFC2, HCST, HDAC11, HDAC2, HDAC4, HDAC5, HDAC6, HDAC7, HDAC8, HDDC2, HDDC3, HDHD2, HDHD5, HDLBP, HEATR6, HEATR9, HEBP1,
HEBP2, HECA, HECTD1, HECTD3, HECTD4, HECW2, HEG1, HELLS, HELQ, HEMK1, HENMT1, HERC6, HERPUD1, HERPUD2, HES6, HEXD, HEXIM2, HEY1, HEY2, HFM1, HGD, HGF, HGS, HGSNAT, HHAT,
HHEX, HHIP, HIBADH, HIBCH, HIC2, HID1, HIF1A, HIF3A, HIGD1B, HINFP, HINT1, HIPK1, HIPK2, HIPK4, HK1, HK2, HLA-G, HLCS, HLF, HLTF, HM13, HMBOX1, HMCES, HMCN2, HMG20A,
HMG20B, HMGA1, HMGB1, HMGB2, HMGB4, HMGCL, HMGCS1, HMGN1, HMGN4, HMGN5, HMGXB3, HMMR, HMOX1, HMOX2, HMX2, HNMT, HNRNPA0, HNRNPA1, HNRNPAB, HNRNPC, HNRNPD, HNRNPDL, HNRNPF, HNRNPH3, HNRNPLL,
HNRNPM, HNRNPR, HNRNPU, HNRNPUL1, HOMER3, HOMEZ, HOOK1, HOOK2, HOOK3, HORMAD1, HORMAD2, HOXA1, HOXA11, HOXA3, HOXA5, HOXA7, HOXB13, HOXB2, HOXB3, HOXB4, HOXB6, HOXB8, HOXB9, HOXC10, HOXC11,
HOXD1, HOXD4, HP, HP1BP3, HPD, HPGD, HPGDS, HPN, HPS1, HPS3, HPS4, HPS5, HPSE, HPSE2, HPX, HRG, HRH1, HS1BP3, HS2ST1, HS3ST1, HS3ST3B1, HS3ST5, HS6ST2, HSD11B1, HSD11B1L,
HSD11B2, HSD17B1, HSD17B12, HSD17B2, HSD17B3, HSD17B6, HSD17B7, HSD3B1, HSD3B7, HSDL2, HSF2BP, HSF5, HSFX1, HSFX2, HSFY1, HSFY2, HSH2D, HSP90AA1, HSP90AB1, HSPA12B, HSPA13, HSPA14, HSPA4, HSPA4L, HSPA6,
HSPA8, HSPA9, HSPB1, HSPB7, HSPB8, HSPB9, HSPBAP1, HSPBP1, HSPD1, HSPE1, HSPH1, HTR1B, HTR1D, HTR2A, HTR2B, HTR2C, HTR7, HTRA1, HTRA3, HTRA4, HUWE1, HVCN1, HYAL2, HYCC1, HYCC2,
HYDIN, HYI, HYKK, HYLS1, HYPK, I3L0E3_HUMAN, IARS2, ICAM4, ICE1, ICE2, ID1, ID4, IDE, IDH1, IDH2, IDH3B, IDH3G, IDO1, IDO2, IER3, IFFO1, IFI16, IFI27, IFI27L2, IFI30,
IFI44L, IFI6, IFIH1, IFIT1, IFIT3, IFITM1, IFITM3, IFNA2, IFNAR1, IFNAR2, IFNGR1, IFRD1, IFRD2, IFT122, IFT172, IFT20, IFT22, IFT38, IFT43, IFT46, IFT54, IFT56, IFT57, IFT70A, IFT74,
IFT80, IFT88, IGBP1, IGDCC3, IGF1R, IGFBP1, IGFBP2, IGFBP4, IGFBP5, IGFBP6, IGFBP7, IGFBPL1, IGFN1, IGLL1, IGSF1, IGSF10, IGSF11, IHH, IHO1, IKBIP, IKBKB, IKBKG, IKZF2, IL10RA, IL11,
IL12RB1, IL13RA2, IL15, IL16, IL17RA, IL17RB, IL17RC, IL17RD, IL17RE, IL18BP, IL1R1, IL1R2, IL1RAP, IL1RAPL1, IL2, IL20, IL22RA2, IL25, IL33R, IL36B, IL36RN, IL37, IL4I1, IL4R, IL6ST,
IL7R, ILDR1, ILF3, ILK, ILKAP, ILRUN, IMMT, IMP3, IMP4, IMPACT, IMPDH2, INCA1, INCENP, INF2, ING1, ING3, ING4, ING5, INHA, INHBA, INIP, INMT, INO80, INO80B, INO80D,
INO80E, INPP4A, INPP4B, INPP5A, INPP5B, INPP5F, INSIG1, INSL3, INSL4, INSL6, INSR, INTS1, INTS11, INTS13, INTS2, INTS3, INTS4, INTS5, INTS6, INTS7, INTS8, IP6K2, IPCEF1, IPO11, IPO13,
IPO4, IPO5, IPO7, IPO8, IPO9, IPPK, IQCB1, IQCE, IQCN, IQGAP1, IQGAP2, IQSEC1, IQUB, IRAG1, IRAG2, IRAK1, IRF1, IRF2BP1, IRF6, IRF9, IRGC, IRX4, ISCA1, ISG15, ISG20L2,
ISL1, ISM2, IST1, ISY1, ISY1-RAB43, ISYNA1, ITCH, ITFG2, ITGA11, ITGA3, ITGA4, ITGA5, ITGA7, ITGAV, ITGB1, ITGB1BP1, ITGB3, ITGB3BP, ITGB6, ITGB8, ITGBL1, ITIH5, ITLN1, ITM2B, ITM2C,
ITPKC, ITPR1, ITPRID2, ITPRIP, ITPRIPL1, ITSN1, IVD, IVNS1ABP, IWS1, IZUMO1, IZUMO2, IZUMO4, J3QL51_HUMAN, JADE1, JADE2, JAG1, JAGN1, JAKMIP1, JAKMIP3, JAM2, JAM3, JARID2, JAZF1, JCAD, JHY,
JMJD1C, JMJD6, JMJD8, JOSD2, JPT1, JPT2, JRKL, JTB, JUN, JUNB, JUP, KALRN, KANK1, KANK2, KANK4, KANSL1, KANSL1L, KANSL2, KANSL3, KARS1, KASH5, KAT14, KAT2A, KAT5, KAT7,
KAT8, KATNAL2, KATNBL1, KAZN, KBTBD8, KCMF1, KCND1, KCNE1, KCNE5, KCNH6, KCNIP1, KCNIP2, KCNJ11, KCNJ13, KCNJ14, KCNJ6, KCNJ8, KCNK5, KCNK6, KCNMA1, KCNMB1, KCNMB2, KCNMB3, KCNN2, KCNN4,
KCNQ5, KCNS2, KCNT1, KCTD12, KCTD14, KCTD17, KCTD18, KCTD19, KCTD21, KCTD3, KCTD7, KCTD9, KDELR1, KDELR2, KDELR3, KDF1, KDM1A, KDM1B, KDM2A, KDM2B, KDM3A, KDM4A, KDM4B, KDM4C, KDM4D,
KDM5A, KDM5C, KDR, KDSR, KEAP1, KEL, KGD4, KHDC1, KHDC3L, KHDRBS3, KHNYN, KHSRP, KIAA0319L, KIAA0586, KIAA0753, KIAA1191, KIAA1217, KIAA1549, KIAA1586, KIAA2013, KIDINS220, KIF14, KIF15, KIF18A, KIF18B,
KIF1B, KIF1C, KIF20A, KIF20B, KIF21A, KIF22, KIF23, KIF24, KIF26A, KIF27, KIF2A, KIF2B, KIF2C, KIF3A, KIF3B, KIF3C, KIF4A, KIF5B, KIF6, KIF7, KIF9, KIFAP3, KIFBP, KIFC3, KIN,
KIR2DL3, KIRREL1, KISS1, KIT, KLC1, KLC2, KLC3, KLC4, KLF10, KLF11, KLF17, KLF4, KLF5, KLF6, KLF7, KLF8, KLHDC10, KLHDC2, KLHDC3, KLHL10, KLHL12, KLHL13, KLHL15, KLHL25, KLHL27,
KLHL42, KLHL5, KLHL7, KLK10, KLK11, KLK13, KLK2, KLK3, KLK5, KLK6, KLK7, KLK8, KLRD1, KLRK1, KMT2A, KMT2C, KMT5A, KMT5B, KMT5C, KNL1, KNSTRN, KNTC1, KPNA1, KPNA2, KPNA3,
KPNA4, KPNA5, KPNA6, KPNB1, KRABD5, KRAS, KRCC1, KREMEN2, KRI1, KRIT1, KRR1, KRT10, KRT10-AS1, KRT16, KRT17, KRT18, KRT19, KRT23, KRT33A, KRT4, KRT6A, KRT7, KRT72, KRT8, KRT80,
KRT83, KRTAP1-5, KRTAP2-4, KRTAP21-3, KRTAP26-1, KRTAP3-2, KRTAP5-9, KRTAP6-2, KRTCAP2, KRTDAP, KSR2, KTN1, KYAT3, KYNU, L2HGDH, L3HYPDH, L3MBTL1, L3MBTL2, L3MBTL3, L3MBTL4, LACTB, LACTB2, LAD1, LAMA2, LAMA5,
LAMB4, LAMC2, LAMC3, LAMP1, LAMP2, LAMP3, LAMP5, LAMTOR2, LAMTOR3, LAMTOR5, LANCL1, LANCL2, LAPTM4B, LARP1, LARP1B, LARP4, LARP6, LARP7, LARS2, LAS1L, LATS2, LBH, LBX1, LCA5, LCMT1,
LCP1, LCP2, LDAF1, LDB3, LDHA, LDHAL6B, LDHC, LDLR, LDLRAD3, LDLRAD4, LDLRAP1, LEF1, LEFTY2, LEMD1, LEMD3, LEP, LEPROT, LEPROTL1, LETM1, LETM2, LETMD1, LGALS1, LGALS13, LGALS14, LGALS8,
LGALSL, LGI4, LGMN, LGR5, LGR6, LHCGR, LHX2, LHX4, LHX8, LHX9, LIAS, LIAT1, LIFR, LIG1, LIG3, LIG4, LILRB4, LIMA1, LIMCH1, LIMD2, LIMK2, LIMS1, LIMS2, LIMS3, LIMS4,
LIN28A, LIN54, LIN7A, LIN7B, LIN7C, LIN9, LINC02903, LINC02912, LIPA, LIPE, LIPG, LIPJ, LLGL2, LMAN1, LMAN2L, LMBR1L, LMBRD1, LMBRD2, LMCD1, LMF1, LMLN, LMNB1, LMNTD1, LNPEP, LNX1,
LOC440335, LONP2, LONRF1, LORICRIN, LOXHD1, LOXL1, LOXL2, LOXL3, LOXL4, LPAR1, LPAR3, LPAR6, LPCAT3, LPCAT4, LPGAT1, LPIN1, LPL, LRAT, LRCH3, LRFN1, LRFN4, LRGUK, LRIF1, LRIG1, LRIT1,
LRP1, LRP10, LRP8, LRPAP1, LRPPRC, LRRC1, LRRC19, LRRC26, LRRC32, LRRC37A, LRRC37A3, LRRC37B, LRRC3B, LRRC40, LRRC41, LRRC45, LRRC46, LRRC47, LRRC52, LRRC55, LRRC57, LRRC59, LRRC8B, LRRC8C, LRRC8D,
LRRC8E, LRRCC1, LRRFIP2, LRRK2, LRRN1, LRRN4CL, LRRTM3, LRTM2, LRTOMT, LRWD1, LSG1, LSM11, LSM14A, LSM14B, LSM5, LSM6, LSMEM1, LSR, LTAP1, LTBP3, LTF, LTK, LTN1, LTV1, LUC7L2,
LUC7L3, LUM, LUZP1, LUZP4, LY6E, LY6K, LY86, LY96, LYAR, LYPD1, LYPD3, LYPD4, LYPD5, LYPD6, LYPD6B, LYPLA1, LYPLA2, LYPLAL1, LYRM2, LYSMD3, LYZL1, LYZL2, LYZL4, LYZL6, LZIC,
LZTFL1, LZTS2, M1AP, MACROD2, MACROH2A1, MACROH2A2, MAD1L1, MAD2L1, MADCAM1, MADD, MAEL, MAF, MAF1, MAFF, MAFK, MAGEA1, MAGEA11, MAGEA3, MAGEB18, MAGED1, MAGED2, MAGEE1, MAGEH1, MAGEL2, MAGI3,
MAGOH, MAGT1, MAK, MAK16, MAL, MALT1, MAMDC2, MAMDC4, MAMLD1, MAMSTR, MAN1A1, MAN1A2, MAN1B1, MAN2A2, MAN2B1, MAN2C1, MANEAL, MANSC1, MAOA, MAP10, MAP1LC3A, MAP1LC3B, MAP1S, MAP2, MAP2K4,
MAP2K5, MAP2K6, MAP2K7, MAP3K12, MAP3K13, MAP3K15, MAP3K2, MAP3K3, MAP3K7, MAP4K2, MAP4K3, MAP4K4, MAP4K5, MAP7D1, MAP7D2, MAP7D3, MAPK11, MAPK14, MAPK15, MAPK6, MAPK7, MAPKAPK5, MAPKBP1, MARCHF10, MARCHF5,
MARCHF7, MARCHF8, MARF1, MARK3, MARVELD3, MASP1, MAST2, MASTL, MAT2A, MAT2B, MATK, MATN2, MATR3, MAU2, MAVS, MAX, MB21D2, MBD1, MBD2, MBD3, MBD4, MBD5, MBD6, MBIP, MBNL1,
MBNL3, MBOAT1, MBOAT2, MBTPS1, MC5R, MCAT, MCCC2, MCF2, MCL1, MCM10, MCM2, MCM3, MCM4, MCM5, MCM6, MCM7, MCM8, MCMBP, MCMDC2, MCOLN1, MCOLN2, MCOLN3, MCPH1, MCRS1, MCTP1,
MCTP2, MCU, MCUB, MCUR1, MDH1, MDH1B, MDK, MDM4, MDN1, ME1, ME2, MEA1, MEAF6, MEAK7, MECP2, MECR, MED1, MED10, MED13L, MED14, MED15, MED18, MED20, MED22, MED23,
MED25, MED26, MED29, MED31, MED4, MED6, MED8, MEDAG, MEF2A, MEF2B, MEF2D, MEFV, MEGF11, MEIS1, MEIS2, MEIS3, MELK, MELTF, MEMO1, MEN1, MEOX1, MEP1B, MESD, METAP1, METAP2,
METTL13, METTL15, METTL16, METTL23, METTL2B, METTL3, METTL4, METTL5, MEX3B, MEX3D, MFAP2, MFAP3, MFAP3L, MFAP4, MFF, MFGE8, MFN1, MFN2, MFSD1, MFSD11, MFSD2A, MFSD2B, MFSD6L, MFSD8, MGA,
MGARP, MGAT2, MGAT4B, MGAT4C, MGLL, MGMT, MGP, MGST1, MIA, MIA2, MIB1, MIB2, MICAL1, MICAL2, MICAL3, MICALL2, MICOS10, MICU1, MICU2, MID1, MID1IP1, MIDEAS, MIDN, MIEF1, MIER1,
MIER3, MIF, MIGA1, MIGA2, MIMS2, MINDY1, MINDY3, MIOS, MIP, MIPEP, MIS18A, MIS18BP1, MISO1, MITD1, MITF, MKLN1, MKNK1, MKNK2, MKRN1, MKS1, MLF1, MLF2, MLH1, MLL4_HUMAN, MLLT10,
MLLT3, MLLT6, MLPH, MLST8, MMADHC, MME, MMP1, MMP10, MMP11, MMP14, MMP15, MMP16, MMP19, MMP2, MMP23B, MMP26, MMP28, MMP7, MMRN2, MMS19, MMS22L, MMUT, MNAT1, MNMIP1, MNS1,
MNT, MNX1, MOB1A, MOB2, MOB3B, MOCS1, MOCS2, MOCS3, MOGS, MOK, MON1A, MON2, MORC1, MORC2, MORC4, MORF4L1, MORF4L2, MORN3, MOS, MOSPD1, MOSPD2, MOV10, MOV10L1, MPC1, MPHOSPH10,
MPHOSPH8, MPI, MPLKIP, MPP1, MPP7, MPV17L, MPV17L2, MPZL1, MR1, MRAS, MRC1, MRFAP1L1, MRGBP, MRGPRF, MRGPRX3, MRM1, MROH7, MRPL13, MRPL15, MRPL17, MRPL2, MRPL20, MRPL23, MRPL24, MRPL28,
MRPL3, MRPL30, MRPL33, MRPL34, MRPL36, MRPL37, MRPL4, MRPL41, MRPL42, MRPL43, MRPL44, MRPL45, MRPL51, MRPL52, MRPS11, MRPS17, MRPS18A, MRPS21, MRPS28, MRPS31, MRPS5, MRPS6, MRRF, MRTFA, MRTFB,
MRTO4, MS4A14, MS4A4A, MS4A6E, MS4A7, MS4A8, MSANTD4, MSC, MSH2, MSH4, MSH6, MSI2, MSL1, MSL2, MSL3, MSLN, MSMO1, MSMP, MSN, MSR1, MSRA, MSRB3, MSTO1, MT-ATP6, MT-ATP8

Term: reproductive system
In women, the organs that are directly involved in producing eggs and in conceiving and carrying babies. In men, the organs directly involved in creating, storing, and delivering sperm to fertilize an egg.
Identifier: BTO:0000081
Parent terms: part of urogenital system
Child terms with annotated genes: male reproductive system (4214); female reproductive system (7981); germ cell (32)
